# platelet-type bleeding disorder 22

Organism: Homo sapiens
Source: Rat Genome Database disease ontology annotations
Evidence codes: IAGP association of genotype and phenotype

A blood platelet disease characterized by impaired platelet aggregation due to intracellular signaling defects. Patients present in the first decade with spontaneous subcutaneous bleeding and excessive bleeding after minor injuries and that has material basis in homozygous mutation in the EPHB2 gene on chromosome 1p36.12.

Genes annotated directly (1):
- EPHB2 (EPH receptor B2): IAGP from ClinVar; IAGP from OMIM; IAGP from ClinVar PMID:25741868; 1 more

Identifier: DOID:0061329
Synonyms: BDPLT22
Parent terms: is a autosomal recessive disease; is a blood platelet disease
